Organism: Homo sapiens
Source: Harmonizome dataset HPO Gene-Disease Associations
Set type: phenotype
Association: gene-phenotype associations by mapping disease genes to disease phenotypes
Measurement: association by data aggregation

Genes (22):
- KRT1 (keratin 1)
- PLEC (plectin)
- KRT16 (keratin 16)
- KRT10 (keratin 10)
- FERMT1 (FERM domain containing kindlin 1)
- GJB6 (gap junction protein beta 6)
- DSP (desmoplakin)
- RHBDF2 (rhomboid 5 homolog 2)
- PTEN (phosphatase and tensin homolog)
- KRT17 (keratin 17)
- SLURP1 (secreted LY6/PLAUR domain containing 1)
- KRT9 (keratin 9)
- AAAS (aladin WD repeat nucleoporin)
- CTSC (cathepsin C)
- MBTPS2 (membrane bound transcription factor peptidase, site 2)
- KRT5 (keratin 5)
- KRT14 (keratin 14)
- NECTIN1 (nectin cell adhesion molecule 1)
- GJB2 (gap junction protein beta 2)
- COG6 (component of oligomeric golgi complex 6)
- PIGL (phosphatidylinositol glycan anchor biosynthesis class L)
- HPGD (15-hydroxyprostaglandin dehydrogenase)

Gene set: palmoplantar hyperkeratosis
Link: http://compbio.charite.de/hpoweb/showterm?id=HP:0000972
